Organism: Homo sapiens
Source: Enrichr library Rare Diseases GeneRIF Gene Lists
Set type: genes associated with a disease
Resource: https://www.ncbi.nlm.nih.gov/gene/about-generif

Genes (50):
- ABCB6 (ATP binding cassette subfamily B member 6 (LAN blood group))
- ABCG2 (ATP binding cassette subfamily G member 2 (JR blood group))
- AHR (aryl hydrocarbon receptor)
- AKAP10 (A-kinase anchoring protein 10)
- ALAD (aminolevulinate dehydratase)
- ALAS1 (5'-aminolevulinate synthase 1)
- ALAS2 (5'-aminolevulinate synthase 2)
- ATP2C1 (ATPase secretory pathway Ca2+ transporting 1)
- BMP2 (bone morphogenetic protein 2)
- CCL5 (C-C motif chemokine ligand 5)
- CD19 (CD19 molecule)
- CD81 (CD81 molecule)
- CLPX (caseinolytic mitochondrial matrix peptidase chaperone subunit X)
- CP (ceruloplasmin)
- CPOX (coproporphyrinogen oxidase)
- CYBRD1 (cytochrome b reductase 1)
- CYP1A1 (cytochrome P450 family 1 subfamily A member 1)
- CYP1A2 (cytochrome P450 family 1 subfamily A member 2)
- CYP2D6 (cytochrome P450 family 2 subfamily D member 6 (gene/pseudogene))
- CYP2E1 (cytochrome P450 family 2 subfamily E member 1)
- EIF2AK1 (eukaryotic translation initiation factor 2 alpha kinase 1)
- EPO (erythropoietin)
- FECH (ferrochelatase)
- FTL (ferritin light chain)
- GATA1 (GATA binding protein 1)
- GC (GC vitamin D binding protein)
- GDF15 (growth differentiation factor 15)
- GSTM1 (glutathione S-transferase mu 1)
- GSTT1 (glutathione S-transferase theta 1)
- HAMP (hepcidin antimicrobial peptide)
- HFE (homeostatic iron regulator)
- HGD (homogentisate 1,2-dioxygenase)
- HJV (hemojuvelin BMP co-receptor)
- HLA-A (major histocompatibility complex, class I, A)
- HLA-B (major histocompatibility complex, class I, B)
- HMBS (hydroxymethylbilane synthase)
- ICAM4 (intercellular adhesion molecule 4 (Landsteiner-Wiener blood group))
- LONP1 (lon peptidase 1, mitochondrial)
- NOTCH1 (notch receptor 1)
- PPOX (protoporphyrinogen oxidase)
- RHAG (Rh associated glycoprotein)
- RHOD (ras homolog family member D)
- SLC25A37 (solute carrier family 25 member 37)
- SLC40A1 (solute carrier family 40 member 1)
- SP1 (Sp1 transcription factor)
- SUCLA2 (succinate-CoA ligase ADP-forming subunit beta)
- TFR2 (transferrin receptor 2)
- TFRC (transferrin receptor)
- UROD (uroporphyrinogen decarboxylase)
- UROS (uroporphyrinogen III synthase)

Set: Porphyria
